Mapk1
Mus musculus, miEAA, miRTarBase mature

microRNAs (12):
- mmu-miR-466a-3p
- mmu-miR-378a-3p
- mmu-miR-467f
- mmu-miR-136-5p
- mmu-miR-466e-3p
- mmu-miR-340-5p
- mmu-miR-466n-3p
- mmu-miR-466d-3p
- mmu-miR-297b-3p
- mmu-miR-467g
- mmu-miR-155-5p
- mmu-miR-669m-3p
